microRNA set: negative regulation of primary miRNA processing (GO:2000635)
Species: Rattus norvegicus
Database: miEAA, GO Annotations indirect mature

microRNAs (4):
- rno-miR-98-5p
- rno-miR-124-3p
- rno-miR-132-3p
- rno-miR-17-5p
